GO term: sodium:dicarboxylate symporter activity
Species: Homo sapiens
Database: Gene Ontology annotations
Description: Enables the transfer of a solute or solutes from one side of a membrane to the other according to the reaction: dicarboxylate(out) + Na+(out) = dicarboxylate(in) + Na+(in).
Identifier: GO:0017153
Parent terms: is a dicarboxylic acid transmembrane transporter activity; is a organic acid:sodium symporter activity
Child terms with annotated genes: low-affinity sodium:dicarboxylate symporter activity (1); high-affinity sodium:dicarboxylate symporter activity (1); glutamate:sodium symporter activity (5)
Aspect: molecular function
Evidence codes: IBA biological aspect of ancestor; IDA direct assay; IEA electronic annotation; TAS traceable author statement

Genes annotated directly (3):
- SLC13A2 (solute carrier family 13 member 2): enables, IDA PMID:10894787; IDA PMID:38552027; IBA; IEA
- SLC13A3 (solute carrier family 13 member 3): enables, IDA (has input succinate) PMID:10992006; TAS (occurs in astrocyte of the cerebral cortex; has input succinate) PMID:10992006; IBA
- SLC13A5 (solute carrier family 13 member 5): enables, IBA

Further genes annotated to more specific terms (5):
SLC1A1, SLC1A2, SLC1A3, SLC1A6, SLC1A7
